# IMMUNODEFICIENCY 15

Organism: Homo sapiens
Source: Rat Genome Database disease ontology annotations
Evidence codes: IAGP association of genotype and phenotype

Autosomal recessive or dominant syndromes in which there is a deficiency or defect in the mechanisms of immunity, either cellular or humoral.

Genes annotated directly (1):
- IKBKB (inhibitor of nuclear factor kappa B kinase subunit beta): IAGP from ClinVar PMID:25741868; IAGP from ClinVar PMID:28492532

Identifier: DOID:9008991
Parent terms: is a primary immunodeficiency disease
Child terms with annotated genes: immunodeficiency 15B (1); immunodeficiency 15A (1)
